Organism: Xenopus tropicalis
Source: Gene Ontology annotations
Aspect: biological process
Evidence codes: IBA biological aspect of ancestor; IEA electronic annotation; ISS sequence or structural similarity

Genes annotated directly (2):
- cabin1 (calcineurin binding protein 1): acts upstream of or within, IEA | involved in, IBA
- lrwd1 (leucine-rich repeats and WD repeat domain containing 1): acts upstream of or within, ISS | involved in, IBA

Genes annotated directly: acts upstream of or within, IEA (17):
asf1a, asf1b, dek, dnmt1, hat1, hdac11, hells, hira, morf4l1, msl3, npm2, pcgf2, ring1, rnf8, suz12, uhrf1, XB5867546

Genes annotated directly: involved in, IBA (17):
atrx cdan1 epc1 epc2 fam50a gatad1 h2bc11 h2bc12 h2bc21 hmgn2 LOC100498553 LOC101731067 LOC116407591 LOC116411635 rad54l2 ubn1 ubn2

Further genes annotated to more specific terms (280):
LOC101733262, brd2, shprh, setd4, atad2b, LOC101732699, hdgfl3, LOC100497764, tspyl2, h3c13, fbxl19, LOC100495494, supt6h, npm3, znfx1, hdac8, chd3, arid1b, nrde2, LOC101730806, carm1l, LOC100497289, LOC100488074, hp1bp3, LOC100487632,
h1-5, tmod4, mllt6, gatad2b, brd3, kdm5c, trip12, brpf3, arid2, actl6a, h2ac7, actl6b, LOC116409809, phf1, LOC100498492, actr5, LOC100493093, atad2, prmt7, set, h1-6, kdm1b, h1-10.2, LOC101732157, LOC100495663,
mphosph8, baz1b, uhrf2, lmnb3, ehmt2, nsd3, ezh2, tet3, ruvbl1, kat7, msl1, h2ac21, smarcb1, hdac2, smarca5, chtop, mettl23, spty2d1, LOC116411533, LOC101733009, pole3, cfdp1, hmgb1, cbx1, brdt,
jade3, LOC100488903, bptf, nasp, chd5, mis18a, brpf1, brd4, mbd2, LOC116411628, pphln1, LOC100485665, ppm1d, LOC100485548, macroh2a1, tada2b, LOC101730903, kdm4b, h1-10, XB5900552, ehmt1, yeats2, daxx, brca1, hdac1,
chd9, chd4, LOC100496657, nap1l1, bap1, phf14, gatad2a, znhit1, smarca1, eed, rnf168, LOC101731527, kdm5a, chaf1b, LOC101730918, hdac3, bend3, h2ax, cenpi, LOC100486653, LOC100495870, LOC100485271, LOC101734900, usp15, jade1,
LOC108646285, chd6, brcc3, kat2a, wdr5, mbd3, prmt3, prmt1, trim37, arb2a, mtf2, kdm7a, jarid2, LOC100498235, cbx3, alkbh1, babam1, LOC116406437, cenpn, tdg, chd8, TGas113e22.1, lmnb1, chd2, chrac1,
prmt8, rbbp4, h2ax.2, prmt9, carm1, hdac7, ezh1, chd1, h2ac12, tet2, ing3, nipbl, mllt10, kdm5b, LOC100485854, rrp8, LOC108645423, tasor2, jade2, pbrm1, LOC100496974, baz1a, sirt2, rbbp7, h2ac16,
smarca4, ruvbl2, smyd5, LOC101730703, smarca2, chaf1a, kat6a, h1-0, phf2, tada2a, LOC116407737, phf8, LOC100497984, npm1, LOC100495408, LOC100496244, h1-3, satb2, LOC100496089, trrap, naa60, LOC116407573, LOC116407572, h4c1, setdb2,
rsf1, fam47e, ino80c, LOC101734931, TGas081o10.1, lmnb2, oip5, supt16h, ino80b, LOC116407570, znf827, itgb3bp, macroh2a2, smarcad1, LOC100485239, ino80e, LOC116406475, kat2b, LOC100492975, hdgf, hcfc2, sirt7, tdrd5, prmt2, dot1l,
arid1a, psmd5, supt4h1, znfx1.2, cecr2, kdm1a, h2ac13, LOC100488698, sirt1, stpg4, suv39h2, LOC101732876, LOC101734628, LOC116407574, kdm4a, chd7, rad51ap1, LOC108645245, fam172b, brd1, cenpp, wac, kdm2b, lmna, loxl2,
tasor, LOC100491383, hcfc1, pcgf1, setdb1, ankfy1, LOC101735136, phf19, dmap1, LOC101734776, h2az1, satb1, LOC100496496, LOC101731006, psip1, LOC116407575, mecp2, h2ac17, nap1l4, h1-8, bahd1, LOC101734349, kat8, LOC101730473, hmgb2,
znf335, piwil2, kdm4c, LOC100486672, ino80

GO term: chromatin organization
The assembly or remodeling of chromatin composed of DNA complexed with histones, other associated proteins, and sometimes RNA.
Identifier: GO:0006325
Synonyms: chromatin organisation; establishment of chromatin architecture; establishment or maintenance of chromatin architecture
Parent terms: is a cellular component organization
Child terms with annotated genes: nucleosome assembly (69); DNA replication-dependent chromatin assembly (4); chromatin remodeling (278); CENP-A containing chromatin assembly (7); heterochromatin organization (74); chromatin looping (1); nucleolar chromatin organization (3)
